# chemical compound accumulation: decreased (L-saccharopine)

Organism: Saccharomyces cerevisiae S288C
Source: Saccharomyces Genome Database phenotype annotations

Genes whose perturbation gives this phenotype (1):
- PLS1 (Pls1p): overexpression, classical genetics, reduction in the levels of saccharopine, the direct substrate of Lys1p PMID:35563734

Parent terms: is a chemical compound accumulation: decreased
